Relations of Saccharomyces cerevisiae UBP1 in curated interaction databases, through Pathway Commons

UBP1 interacts with ADH1 (IntAct) [PMID 16429126]; CCR4 (BioGRID) [PMID 29158339]; FAS1 (IntAct) [PMID 16429126]; NAB2 (BioGRID) [PMID 19840948]; OLA1 (IntAct) [PMID 16429126]; RPL5 (IntAct) [PMID 16429126]; SSA1 (IntAct/BioGRID) [PMID 16429126, 19536198, 26217697]; SSA2 (IntAct) [PMID 16429126, 19536198].